non-replicative DNA transposition
Canis lupus familiaris, Gene Ontology annotations

Process by which a transposable element is excised from the donor site and integrated at the target site without replication of the element. Also referred to as cut-and-paste transposition.

Identifier: GO:0098038
Synonyms: cut-and-paste transposition; non-replicative transposition, DNA-mediated
Parent terms: is a DNA transposition
Aspect: biological process
Evidence codes: IBA biological aspect of ancestor; IEA electronic annotation

Genes annotated directly (1):
- PGBD5 (piggyBac transposable element derived 5): involved in, IEA; IBA
